Organism: Rattus norvegicus
Source: Alliance of Genome Resources disease annotations
Evidence codes: IEA electronic annotation

Associated genes (5):
- Meis3 (Meis homeobox 3): implicated via orthology, IEA based on CUP9 (Sce)
- Tgif2 (TGFB-induced factor homeobox 2): implicated via orthology, IEA based on CUP9 (Sce)
- Meis2 (Meis homeobox 2): implicated via orthology, IEA based on CUP9 (Sce)
- Meis1 (Meis homeobox 1): implicated via orthology, IEA based on CUP9 (Sce)
- Tgif1 (TGFB-induced factor homeobox 1): implicated via orthology, IEA based on CUP9 (Sce)

Further genes annotated to more specific terms (192):
Abcb1a, Abcb1b, Abcc2, Abcg2, Abcg3, Abcg3l2, Abcg3l4, Abl1, Abo, Abo2, Abo3, Aicda, Akr1c1, Akr1c12l1, Akr1c13, Akr1c14, Akr1c19, Akr1c3, Akr1c3l1, Apoe, Bax, Bax-ps2, Bcl11a, Bcl2, Bcl2l1,
Bcr, Brd2, Btk, Card11, Cast, Cbl, Ccdc50, Ccnd1, Cd163, Cd274, Cd40, Cd40lg, Cd46, Cd46l1, Cd68, Cd79b, Cd80, Cd86, Cdkn2a, Cdkn2b, Cfb, Cntn2, Crebbp, Csf3, Cspg4,
Ctcf, Ctla4, Cxcr4, Cyba, Cyp1a1, Cyp2b1, Cyp2b12, Cyp2b14, Cyp2b15, Cyp2b2, Cyp2b21, Cyp2b3, Cyp2d2, Cyp2d3, Cyp2d4, Cyp2d5, Cyp3a2, Cyp3a23-3a1, Cyp3a9, Dbp, Dhfr, Dkc1, Dnmt3a, Dnmt3b, Dntt,
Dot1l, Dpyd, Eng, Ephx1, Ercc1, Ercc2, Ezh2, F13a1, F3, Fas, Fcgr3a, Fga, Flt3, Foxp3, Gfi1b, Gh1, Gnas, Gnb1, Gpi, Gpx1, Gsr, Gstm1, Gstm2, Gstp1, Gstt1,
H1f2, Hdac1, Hdac1l, Hdac2, Hdac4, Hfe, Hk1, Hlf, Hmga1, Hmga2, Icam1, Ifng, Ikzf1, Il10, Il1a, Il1b, Il1rn, Il5, Il6, Irf4, Itpa, Jak1, Jak3, Kdm2b, Kdm3b,
Kdm6a, Kmt2a, Kras, Lmo2, LOC103691092, Lyl1, Mefv, Ms4a1, Mthfr, Mtr, Mtrr, Myb, Myc, Nat1, Nat2, Nat3, Nbn, Nos3, Notch1, Notch3, Nqo1, Nras, Nup214, Nup98, Pax5,
Pdgfra, Pecam1, Phf6, Pon1, Pramef12, Pramex1, Pten, Rpl10, Rpl10-ps14, Rpl10l, Rpl11, Rpl5, RT1-B, RT1-Ba, RT1-Bb, Snrpe, Snrpel1, Snrpepl2, Stat5a, Tal1, Tal2, Tcl1a, Tcn2, Tef, Tert,
Tes, Tesl, Tesl1, Tesl2, Tfpi, Thbd, Tlx1, Tm9sf2, Tnf, Tnfrsf10b, Tnfsf13, Tp53, Tpmt, Ttc12, Tyms, Xrcc1, Zeb2

Disease: acute leukemia
A lymphoid leukemia that occurs when a hematopoietic stem cell undergoes malignant transformation into a primitive, undifferentiated cell with abnormal longevity producing large numbers of white blood cells to be produced and enter the blood stream.
Identifier: DOID:12603
Synonyms: stem cell leukaemia; stem cell leukemia
Parent terms: is a lymphoid leukemia
Child terms with annotated genes: acute lymphoblastic leukemia (196); acute biphenotypic leukemia (1)
